Small labia majora
Homo sapiens, Enrichr library DisGeNET

Set type: genes associated with a disease
Resource: https://www.disgenet.org

Genes (27):
B3GLCT CDC45 CDC6 CDT1 DVL1 DVL3 FGFR2 FZD2 GMNN HDAC8 IRF6 KMT2A NIPBL ORC1 ORC4 ORC6 POR RAB3GAP2 RAD21 RIPK4 ROR2 SETBP1 SETD5 SMC1A SMC3
TP63 WNT5A
